# FOXP4-AS1 (FOXP4 antisense RNA 1)

Organism: Homo sapiens
Source: LncTarD

Positively regulated targets (3):
- EZH2 (enhancer of zeste 2 polycomb repressive complex 2 subunit): Osteosarcoma, interact with protein, cancer progression(+); Gastric cancer, cell proliferation(+);cell migration(+);cell invasion(+);cell viability(+); PMID 29859193, 31646567
- FOXP4 (forkhead box P4): Esophagus squamous cell carcinoma, ceRNA(miR-3184-5p), cell proliferation(+);apoptosis process(+); PMID 32159250
- KDM1A (lysine demethylase 1A): Osteosarcoma, interact with protein, cancer progression(+); Gastric cancer, cell proliferation(+);cell migration(+);cell invasion(+);cell viability(+); PMID 29859193, 31646567

Negatively regulated targets (1):
- LATS1 (large tumor suppressor kinase 1): Osteosarcoma, epigenetic regulation, cancer progression(+); PMID 29859193
